Vesico-Ureteral Reflux
Homo sapiens, DisGeNET, all sources

UMLS: C0042580
Class: Disease or Syndrome

Score 0.3 or more (4):
- ROBO2 (roundabout guidance receptor 2)
- TNXB (tenascin XB)
- SOX17 (SRY-box transcription factor 17)
- DSTYK (dual serine/threonine and tyrosine protein kinase)

Score 0.1 to 0.3 (138):
UPK3A, PAX2, FGFR2, CHD7, ACTG2, ARVCF, ATRX, CDK6, CDKN1C, CHD4, CHRM3, COMT, ACE, DDX3X, PHC1, EEF1A2, ELN, EXT1, EYA1, BPTF, FLNA, GATA3, GP1BB, GTF2I, MNX1,
HNRNPU, HOXA13, IGF2, ISL1, KCNQ1, LIMK1, KMT2A, NFIA, PRKN, PAX6, PBX1, PPP3CA, PSMD12, RAD21, RARB, RFC2, RREB1, SALL1, SDHA, SDHB, SDHD, STIL, SIX1, CDKL5, TAF13,
MAP3K7, TBX1, NKX2-1, TRPS1, HIRA, UBE2A, UFD1, CLIP2, ALMS1, USP7, NRIP1, SMC1A, TRRAP, CDC45, TP63, BAZ1B, PIGQ, SMC3, COPB2, RECQL4, GTF2IRD1, SEC24C, CEP135, SEMA3E, LRIG2,
ARNT2, KIF14, FARSB, HUWE1, APC2, FBLN5, KCNQ1OT1, CIT, POLR3A, PUF60, CEP152, ANKLE2, NCAPD3, MED13L, HAAO, KAT6B, PIGN, NIPBL, SH2B1, TBL2, AFF4, SETD2, PYCR2, EFEMP2, MLXIPL,
DACT1, MBTPS2, BNC2, NCAPG2, SETD5, FANCI, TRAPPC14, CDK5RAP2, CPAP, HDAC8, KNL1, SALL4, ARID1B, HPSE2, STRA6, NSD1, MCPH1, EHMT1, FUZ, CEP63, COL18A1, VANGL1, MFSD2A, SHANK3, CCNQ,
C12orf57, CCBE1, SIX5, SASS6, ASXL1, JMJD1C, EBF3, ASPM, H19, KANSL1, WDR62, SDHAF1, H19-ICR

Score below 0.1, mostly text-mined (45):
- TGFB1 (transforming growth factor beta 1)
- VUR (Vesicoureteral reflux)
- REN (renin)
- AGTR2 (angiotensin II receptor type 2)
- AMBP (alpha-1-microglobulin/bikunin precursor)
- CXCL8 (C-X-C motif chemokine ligand 8)
- AGT (angiotensinogen)
- AGTR1 (angiotensin II receptor type 1)
- GNB3 (G protein subunit beta 3)
- RET (ret proto-oncogene)
- CCL2 (C-C motif chemokine ligand 2)
- VEGFA (vascular endothelial growth factor A)
- ALB (albumin)
- ANGPT2 (angiopoietin 2)
- VPS51 (VPS51 subunit of GARP complex)
- COL4A1 (collagen type IV alpha 1 chain)
- DNMT3B (DNA methyltransferase 3 beta)
- EGF (epidermal growth factor)
- EMX2 (empty spiracles homeobox 2)
- GFRA1 (GDNF family receptor alpha 1)
- GJA1 (gap junction protein alpha 1)
- IFNG (interferon gamma)
- CXCR1 (C-X-C motif chemokine receptor 1)
- IL18 (interleukin 18)
- ANOS1 (anosmin 1)
- KLK1 (kallikrein 1)
- LCN2 (lipocalin 2)
- LMX1B (LIM homeobox transcription factor 1 beta)
- MEFV (MEFV innate immunity regulator, pyrin)
- SERPINA4 (serpin family A member 4)
- PTX3 (pentraxin 3)
- CCL5 (C-C motif chemokine ligand 5)
- SPP1 (secreted phosphoprotein 1)
- TNF (tumor necrosis factor)
- SLIT2 (slit guidance ligand 2)
- SIX2 (SIX homeobox 2)
- PART1 (prostate androgen-regulated transcript 1)
- IL17B (interleukin 17B)
- IL19 (interleukin 19)
- IL20 (interleukin 20)
- OSR1 (odd-skipped related transcription factor 1)
- STING1 (stimulator of interferon response cGAMP interactor 1)
- VWA2 (von Willebrand factor A domain containing 2)
- GEN1 (GEN1 structure-specific endonuclease)
- DEFA1A3 (defensin alpha 1 and alpha 3, variable copy number locus)
